Organism: Mus musculus
Source: miEAA, GO Annotations indirect mature

microRNAs (1):
- mmu-miR-3065-5p

microRNA set: phospholipase C-activating angiotensin-activated signaling pathway (GO:0086097)
